# L-leucine import across plasma membrane

Organism: Escherichia coli K-12
Source: Gene Ontology annotations
Aspect: biological process
Evidence codes: IBA biological aspect of ancestor; IMP mutant phenotype

The directed movement of L-leucine from outside of a cell, across the plasma membrane and into the cytosol.

Genes annotated directly (1):
- livH (branched chain amino acid/phenylalanine ABC transporter membrane subunit LivH): acts upstream of or within, IMP PMID:2195019; IMP PMID:323236 | involved in, IBA

Identifier: GO:1903801
Synonyms: L-leucine import into cell; leucine uptake
Parent terms: is a L-leucine transport; is a amino acid import across plasma membrane; is a L-alpha-amino acid transmembrane transport
